# Generalized Limb Muscle Atrophy

Organism: Homo sapiens
Source: Harmonizome dataset DisGeNET Gene-Disease Associations
Set type: disease
Association: gene-disease associations curated from genetic association studies
Measurement: genetic association by data aggregation from genome-wide association and other genetic association studies

Generalized (unlocalized) atrophy affecting muscles of the limbs in both proximal and distal locations. (Human Phenotype Ontology, HP_0009055)

Genes (21):
DARS2, NEB, KLHL41, PUS1, ACTL6B, DUX4, KBTBD13, MYH7, PNPLA6, PNPLA2, PLP1, SGCD, TPM3, SCO2, YARS2, LEMD3, SCYL1, GMPPB, MYPN, ACTA1, TPM2

Link: https://www.disgenet.org/browser/0/1/0/C1838114
